Drugs and their targets in the Therapeutic Target Database (DSigDB)
Organism: Homo sapiens

beta-CCM: inhibitor of GABRA1, GABRB2, GABRG2
CHEMBL142750: inhibitor of GABRA1, GABRB2, GABRG2
ZK 93423: inhibitor of GABRA1, GABRB2, GABRG2
Ro 19-4603: inhibitor of GABRA1, GABRB2, GABRG2
CHEMBL267665: inhibitor of GABRA1, GABRB2, GABRG2
Cgs 8216: inhibitor of GABRA1, GABRB2, GABRG2
PANADIPLON: inhibitor of GABRA1, GABRB2, GABRG2
ELTANOLONE: inhibitor of GABRA1, GABRB2, GABRG2
GNF-PF-4421: inhibitor of GABRA1, GABRB2, GABRG2
Cgs-9895: inhibitor of GABRA1, GABRG2
Cgs-17867A: inhibitor of GABRA2, GABRG2
122794-99-4: inhibitor of GABRA3, GABRB2, GABRG2
CHEMBL206071: inhibitor of GABRA3, GABRB2, GABRG2
SureCN7728970: inhibitor of GABRA3, GABRB2, GABRG2
CHEMBL205528: inhibitor of GABRB2, GABRG2
CHEMBL223707: inhibitor of GABRB2, GABRG2
CHEMBL213015: inhibitor of GABRB2, GABRG2
CHEMBL327886: inhibitor of GABRB2, GABRG2
CHEMBL211176: inhibitor of GABRB2, GABRG2
MLS000083858: inhibitor of GABRB2, GABRG2
alpha-Emgbl: inhibitor of GABRB2, GABRG2
CHEMBL205252: inhibitor of GABRB2, GABRG2
CHEMBL206705: inhibitor of GABRB2, GABRG2
CHEMBL286415: inhibitor of GABRB2, GABRG2
CHEMBL425590: inhibitor of GABRB2, GABRG2
CHEMBL222316: inhibitor of GABRB2, GABRG2
CHEMBL381491: inhibitor of GABRB2, GABRG2
CHEMBL223324: inhibitor of GABRB2, GABRG2
6-ethyl-4-hydroxyquinoline-3-carboxylic acid: inhibitor of GABRB2, GABRG2
CHEMBL97469: inhibitor of GABRB2, GABRG2
AGN-PC-074RGN: inhibitor of GABRB2, GABRG2
CHEMBL206591: inhibitor of GABRB2, GABRG2
AGN-PC-0JEY23: inhibitor of GABRB2, GABRG2
4-Piol: inhibitor of GABRB2, GABRG2
CHEMBL204566: inhibitor of GABRB2, GABRG2
CHEMBL205724: inhibitor of GABRB2, GABRG2
CHEMBL203902: inhibitor of GABRB2, GABRG2
CHEMBL206762: inhibitor of GABRB2, GABRG2
CHEMBL144364: inhibitor of GABRB2, GABRG2
CHEMBL34879: inhibitor of GABRB2, GABRG2
